microRNA set: GRIFIN
Species: Homo sapiens
Database: miEAA, NPInter mature

microRNAs (1):
hsa-miR-106a-3p
